Highly expressed in Mononuclear immune cell
Homo sapiens, miEAA, Cellular miRNAome Highly expressed mature

microRNAs (15):
- hsa-miR-26b-5p
- hsa-miR-142-5p
- hsa-miR-486-5p
- hsa-miR-191-5p
- hsa-miR-146b-5p
- hsa-miR-21-5p
- hsa-let-7i-5p
- hsa-miR-150-5p
- hsa-miR-26a-5p
- hsa-let-7f-5p
- hsa-miR-181a-5p
- hsa-let-7g-5p
- hsa-let-7a-5p
- hsa-miR-148a-3p
- hsa-miR-92a-3p
